Osteocyte, Bone, Osteosarcoma
Homo sapiens, CellMarker 2.0

Cell Ontology: CL:0000137
Papers: Sclerostin expression in bone tumours and tumour-like lesions. Histopathology 2016 (PMID 26896083)
Tissue: Bone
Condition: Osteosarcoma

Marker genes (1):
- SOST (sclerostin): experiment (PMID 26896083)
